TFEC (transcription factor EC)
Homo sapiens, ChEA3 tissue library, other lower GI

Content: genes co-expressed with the factor in samples of this tissue

Co-expressed genes (300):
RP11-407N17.3, PRKG2, APOB, AGXT2, CUBN, FLRT3, GLS, LPGAT1, UGT3A1, OLFM3, ATP8A1, CPVL, RRAGD, SLC5A12, GNS, DENND5B, SULT1C2, BMP5, SLC7A7, ACVR1C, OAT, SSX2IP, SLCO4C1, MYO7A, EGF,
MUC17, ASAH1, NCAPD2P1, MAF, OR2AT4, GALC, SOX6, NELL2, NKX1-2, CILK1, SELENOP, NIPAL1, LRRC19, IGF2BP3, PAH, RAB29, SLC2A2, ZNF189, MUC13, SLC17A5, SCPEP1, MACC1, CPS1, ADD3, FMO1,
CLIC5, UGT8, CLCN5, ABCC2, OSBP2, VPS35, SPANXN3, LY75, PPIP5K1, ELOVL7, LY75-CD302, NFATC2, ACE2, GCNT1, THRB, ADGRG4, SULT1B1, SLC18A1, UNC93A, EML4, PDE3A, SMLR1, ENTPD7, GALNT1, CACNA1E,
PRR5L, C5, RP1-232L24.5, GIPC2, ENC1, PNMA3, GK, CAMKV, MYOM3, SLC35D1, BMP2K, AFM, PLAGL2, KLHL13, TTC39B, GNPDA1, NEUROD6, UNC5CL, HEPH, CLDN2, KEL, DAB1, MEP1A, TMEM38B, NCR3LG1,
GAB1, LTA4H, ATP6V1B2, CCNG1, C3orf22, RNF128, AGT, SOFU1, MIA2, A1CF, BTNL3, RP1-232L24.4, SPOCK3, NEDD4L, VSTM2B, BTNL8, MCOLN3, SULT2A1, MAMDC4, SCG2, BEND4, SERPINA2, NEUROD1, ADGRG7, GATA6,
CASK, SLC19A3, SLC46A3, ST6GAL1, FAM135A, POFUT1, NR5A2, SPANXN2, TRIM63, REEP1, SLC16A10, DYRK2, RP11-570P14.1, TCEA1P3, COBLL1, PKLR, IGF2BP1, UGT3A2, PCSK1, LGALS2, APOA1, HNF4A, PLD1, PCSK5, NCOA1,
EPHX2, EIF2S2P4, STX3, OR2AT2P, MELTF, RGN, SAMD5, NR1H4, ANKS4B, POF1B, DACH1, RAB3D, MTTP, CYP2W1, PLA2G12A, UPK3A, SI, NLRP14, MPP7, PAG1, ISX, GPR160, SNRPFP1, ANO6, TTYH2,
RFX6, RAB3C, PIPOX, SERPINA1, AGFG1, MED12L, SEC24A, TRHDE, TMEM45B, RP1-241P17.4, HNF4G, ARHGAP18, ERAP1, LCOR, HIF3A, CCDC68, PDLIM5, SEMA6D, DUSP16, MB21D2, TDP2, CPEB4, NEO1, ALDH18A1, EEF1A1P6,
ERBB3, SULT1E1, STX7, TRIM24, IGSF3, RARRES1, DENND11, SNX2, F2RL1, PPARA, ATP8B1, CDH17, CHPT1, APC, RAG1, SNRPEP2, FAT1, CAMK4, ATP5F1EP2, RPS6KA3, MAGI3, P2RX1, PIEZO2, PLCXD2, NPTN,
DSP, MRPS21P1, AADAC, GLCE, VN1R48P, ALS2, GUCY2C, XPNPEP2, TIFAB, LRPPRC, CELF3, SELENOI, TENM1, NBAS, NOL4, ABCC6, MST1, ARFGEF2, KCNJ16, TSPAN13, PROX1, BACH1, TDO2, NHSL1, RAPGEF5,
SCGN, MACIR, MYO6, ATRN, FZD5, IL22RA1, PIK3CB, NR3C1, PCNX1, MYORG, SLITRK4, NTS, ADAMDEC1, ANXA13, EEIG2, TPMTP1, NEU1, HEXB, CTD-2287O16.1, B3GNT5, VPS13A, TPT1, PANK3, TMEM144, ALDH5A1,
RAVER2, CAMK2D, MYBPHL, TSPAN6, MBNL3, TMT1B, RET, RP11-527L4.9, MAN1A1, OCLN, VIL1, RMND5A, LMBRD2, MRO, GPRIN3, MOB3B, ZNF160, PLEKHB2, HPN, CHRM3, C6, CCL25, MSMO1, TINAG, RP11-575G13.3
